PAX5 (Homo sapiens): relations recorded in MSigDB transcription factor motif sets

PAX5 controls expression of ABCA2; ACTA1; ACTC1; ADAMTSL3; ANGPTL2; AP2B1; ARF6; ARFGEF1; ARFIP2; ARGLU1; ARHGEF12; ARID1A; ARL3; ASXL1; ATP5MC2; BAHD1; BCOR; BMPR2; BTBD1; CACNG3; CALCR; CALD1; CASKIN2; CBLN1; CCL20.
PAX5 controls expression of CDC27; CDC40; CDH16; CDK5R2; CDK9; CMTM5; CORO2A; CREB3L2; CTNNBIP1; DET1; DLX1; DMD; DNAI4; DNAJC22; DNAL4; DTX1; EIF4E; EIF4G2; EML1; EPHA1; ERBB2; ERLIN1; FAM13B; FAM222B; FBXO24.
PAX5 controls expression of FGF5; FLI1; FLNC; FXR2; GAB2; GIPC1; GOLPH3L; GPATCH11; GPATCH2; GRHL3; GSK3B; GSTCD; HIC2; HMGN3; HOXA10; HOXC13; HPCA; ICA1; IGDCC3; IL11RA; JADE2; JMJD6; KCNIP1; KDELR2; KNCN.
PAX5 controls expression of KTN1; LIG1; LINC02908; LRCH4; MAF; MAML3; MAP3K5; MEX3B; MMP23A; MMP23B; MNT; MRTFA; MYH10; NCOA6; NEUROD6; NOL4L; NR2F1; NRF1; NRG1; OTUD7B; PACSIN3; PAIP2; PARP8; PCIF1; PDZRN4.
PAX5 controls expression of PFN1; PGF; PIM1; PLAGL2; POFUT1; POLD4; POLR1D; POLR2A; POU3F3; PPM1N; PRKCE; PRP4K; PRPF38B; PSD; PTCH2; RAB11A; RAB33A; RAPGEFL1; RASGRP2; RFX4; RLIM; RNF145; RNF213; RNF220; RORA.
PAX5 controls expression of RTN2; SANBR; SELENOH; SENP1; SEPTIN10; SESN3; SFXN2; SH2B3; SH3GL3; SKIDA1; SOWAHC; SRF; STAG2; SYNJ1; SYTL2; TAF15; TCF7L2; THRA; TIMM10B; TIMP3; TLK1; TNFAIP8; TNNC2; TPGS2; TRAF4.
PAX5 controls expression of TSEN54; UBE2D3; UBTF; USP13; VCPIP1; WASF1; WNT2; XIAP; XPR1; ZBTB4; ZEB2; ZFX; ZNF143; ZNF710; ZSWIM9.